CTC-459F4.3
Homo sapiens, miEAA, NPInter mature

microRNAs (23):
- hsa-miR-125a-3p
- hsa-miR-125b-5p
- hsa-miR-1271-3p
- hsa-miR-140-3p
- hsa-miR-142-3p
- hsa-miR-182-3p
- hsa-miR-192-3p
- hsa-miR-199a-5p
- hsa-miR-199b-5p
- hsa-miR-215-5p
- hsa-miR-219a-5p
- hsa-miR-224-5p
- hsa-miR-25-3p
- hsa-miR-3129-5p
- hsa-miR-33a-3p
- hsa-miR-33b-3p
- hsa-miR-363-5p
- hsa-miR-367-3p
- hsa-miR-433-3p
- hsa-miR-5590-3p
- hsa-miR-92a-1-5p
- hsa-miR-92b-3p
- hsa-miR-96-5p
